Compound: GSK1269851A
Species: Homo sapiens
Database: Probes & Drugs

Targets (77):
- PRKAA1 (protein kinase AMP-activated catalytic subunit alpha 1): inhibitor; biochemical pActivity 6.26
- PRKCQ (protein kinase C theta): inhibitor; biochemical pActivity 5.95
- PIP4K2C (phosphatidylinositol-5-phosphate 4-kinase type 2 gamma): inhibitor; biochemical pActivity 5.71
- FGFR1 (fibroblast growth factor receptor 1): inhibitor; biochemical pActivity 5.76
- TNK1 (tyrosine kinase non receptor 1): inhibitor; biochemical pActivity 7.2
- NUAK1 (NUAK family kinase 1): inhibitor; biochemical pActivity 5.92
- FYN (FYN proto-oncogene, Src family tyrosine kinase): inhibitor; biochemical pActivity 6.17
- AURKA (aurora kinase A): inhibitor; biochemical pActivity 6.11
- PAK4 (p21 (RAC1) activated kinase 4): inhibitor; biochemical pActivity 6.13
- PRKAA2 (protein kinase AMP-activated catalytic subunit alpha 2): inhibitor; biochemical pActivity 5.95
- ATR (ATR checkpoint kinase): inhibitor; biochemical pActivity 6.05
- EPHB3 (EPH receptor B3): inhibitor; biochemical pActivity 5.93
- PTK6 (protein tyrosine kinase 6): inhibitor; biochemical pActivity 5.84
- CDK7 (cyclin dependent kinase 7): inhibitor; biochemical pActivity 7.35
- CSNK2A3 (casein kinase 2 alpha 3): inhibitor; biochemical pActivity 6.07
- PRKCD (protein kinase C delta): inhibitor; biochemical pActivity 5.67
- PLK4 (polo like kinase 4): inhibitor; biochemical pActivity 6.28
- PKN1 (protein kinase N1): inhibitor; biochemical pActivity 5.88
- SRC (SRC proto-oncogene, non-receptor tyrosine kinase): inhibitor; biochemical pActivity 6.28
- MAP3K11 (mitogen-activated protein kinase kinase kinase 11): inhibitor; biochemical pActivity 5.69
- PRKX (protein kinase cAMP-dependent X-linked catalytic subunit): inhibitor; biochemical pActivity 5.72
- ABL2 (ABL proto-oncogene 2, non-receptor tyrosine kinase): inhibitor; biochemical pActivity 6.36
- BTK (Bruton tyrosine kinase): inhibitor; biochemical pActivity 6.2
- EPHB4 (EPH receptor B4): inhibitor; biochemical pActivity 7.26
- CLK4 (CDC like kinase 4): inhibitor; biochemical pActivity 5.97
- GSK3B (glycogen synthase kinase 3 beta): inhibitor; biochemical pActivity 6.38
- EPHA1 (EPH receptor A1): inhibitor; biochemical pActivity 6.29
- EPHB1 (EPH receptor B1): inhibitor; biochemical pActivity 6.48
- CAMKK2 (calcium/calmodulin dependent protein kinase kinase 2): inhibitor; biochemical pActivity 5.88
- CSNK2A1 (casein kinase 2 alpha 1): inhibitor; biochemical pActivity 6.07
- BMP2K (BMP2 inducible kinase): inhibitor; biochemical pActivity 6.9
- ROCK1 (Rho associated coiled-coil containing protein kinase 1): inhibitor; biochemical pActivity 6.05
- MELK (maternal embryonic leucine zipper kinase): inhibitor; biochemical pActivity 5.63
- GSK3A (glycogen synthase kinase 3 alpha): inhibitor; biochemical pActivity 6.96
- ULK1 (unc-51 like autophagy activating kinase 1): inhibitor; biochemical pActivity 6.15
- RET (ret proto-oncogene): inhibitor; biochemical pActivity 6.27
- AAK1 (AP2 associated kinase 1): inhibitor; biochemical pActivity 7.07
- CLK1 (CDC like kinase 1): inhibitor; biochemical pActivity 6.35
- FRK (fyn related Src family tyrosine kinase): inhibitor; biochemical pActivity 6.07
- EPHA5 (EPH receptor A5): inhibitor; biochemical pActivity 7.13
- PRKAG1 (protein kinase AMP-activated non-catalytic subunit gamma 1): inhibitor; biochemical pActivity 6.38
- STK10 (serine/threonine kinase 10): inhibitor; biochemical pActivity 5.69
- CSK (C-terminal Src kinase): inhibitor; biochemical pActivity 6.17
- AXL (AXL receptor tyrosine kinase): inhibitor; biochemical pActivity 5.79
- FER (FER tyrosine kinase): inhibitor; biochemical pActivity 7.25
- YES1 (YES proto-oncogene 1, Src family tyrosine kinase): inhibitor; biochemical pActivity 6.42
- TNK2 (tyrosine kinase non receptor 2): inhibitor; biochemical pActivity 7.33
- PHKG2 (phosphorylase kinase catalytic subunit gamma 2): inhibitor; biochemical pActivity 5.64
- SIK2 (salt inducible kinase 2): inhibitor; biochemical pActivity 6.12
- CLK2 (CDC like kinase 2): inhibitor; biochemical pActivity 6.14
- CSNK2A2 (casein kinase 2 alpha 2): inhibitor; biochemical pActivity 5.95
- ATM (ATM serine/threonine kinase): inhibitor; biochemical pActivity 6.56
- FLT4 (fms related receptor tyrosine kinase 4): inhibitor; biochemical pActivity 5.91
- EPHA2 (EPH receptor A2): inhibitor; biochemical pActivity 6.3
- BCR (BCR activator of RhoGEF and GTPase): inhibitor; biochemical pActivity 7.04
- ERCC2 (ERCC excision repair 2, TFIIH core complex helicase subunit): inhibitor; biochemical pActivity 7.43
- ABL1 (ABL proto-oncogene 1, non-receptor tyrosine kinase): inhibitor; biochemical pActivity 5.98
- CHEK1 (checkpoint kinase 1): inhibitor; biochemical pActivity 5.77
- PRKAG2 (protein kinase AMP-activated non-catalytic subunit gamma 2): inhibitor; biochemical pActivity 6.95
- BUB1 (BUB1 mitotic checkpoint serine/threonine kinase): inhibitor; biochemical pActivity 5.66
- GAK (cyclin G associated kinase): inhibitor; biochemical pActivity 7.2
- LCK (LCK proto-oncogene, Src family tyrosine kinase): inhibitor; biochemical pActivity 6.29
- PRKACB (protein kinase cAMP-activated catalytic subunit beta): inhibitor; biochemical pActivity 5.72
- RPS6KA6 (ribosomal protein S6 kinase A6): inhibitor; biochemical pActivity 6.44
- PTK2 (protein tyrosine kinase 2): inhibitor; biochemical pActivity 6.37
- ACAD11 (acyl-CoA dehydrogenase family member 11): inhibitor; biochemical pActivity 5.9
- LYN (LYN proto-oncogene, Src family tyrosine kinase): inhibitor; biochemical pActivity 6.23
- RPS6KA3 (ribosomal protein S6 kinase A3): inhibitor; biochemical pActivity 5.73
- ROCK2 (Rho associated coiled-coil containing protein kinase 2): inhibitor; biochemical pActivity 5.88
- PTK2B (protein tyrosine kinase 2 beta): inhibitor; biochemical pActivity 7.2
- EPHA4 (EPH receptor A4): inhibitor; biochemical pActivity 6.29
- HCK (HCK proto-oncogene, Src family tyrosine kinase): inhibitor; biochemical pActivity 6.26
- PKN3 (protein kinase N3): inhibitor; biochemical pActivity 6.06
- AKT1 (AKT serine/threonine kinase 1): biochemical pActivity 7.6
- EPHB2 (EPH receptor B2): inhibitor; biochemical pActivity 7.02
- FLT3 (fms related receptor tyrosine kinase 3): inhibitor; biochemical pActivity 5.84
- PAK6 (p21 (RAC1) activated kinase 6): inhibitor; biochemical pActivity 6.15
